Tea
Homo sapiens, Harmonizome dataset CTD Gene-Chemical Interactions

Link: http://ctdbase.org/detail.go?type=chem&acc=D013662
Set type: chemical
Association: gene-chemical associations by manual literature curation
Measurement: association by literature curation

Genes (25):
AHR BAX BCL2 CAT CRP CYB5A CYP1A1 CYP1A2 CYP2E1 DRD2 GPX1 GSR GSTA1 GSTM1 GSTP1 LIG3 LIG4 NFE2L2 NR1I2 PARP1 POLB TH TOP2B XRCC1 XRCC4
